# nipple discharge

Organism: Homo sapiens
Source: DisGeNET, all sources
Class: Sign or Symptom

Score below 0.1, mostly text-mined (7):
MIR4732, ACR, PRDX2, XK, NLRP1, MIR3646, MIR4484

UMLS: C0149741
